# regulation of microtubule-based process (GO:0032886)

Organism: Drosophila melanogaster
Source: FlyEnrichr library GO Biological Process 2018
Set type: genes annotated to a Gene Ontology biological process

Genes (9):
ens Pat1 Lrrk CG8031 sgg TBPH sigmar pav tum
